Organism: Homo sapiens
Source: Harmonizome dataset PFOCR Pathway Figure Associations 2024
Set type: pathway
Association: protein-pathway associations extracted from figures in published literature
Measurement: association by literature curation

Genes (16):
CCKAR, CREBBP, CLCA1, SCIN, NKX2-1, ORM1, TLN1, IFNG, MMP12, ICOS, AGR2, ITGA7, ORM2, SPDEF, AREG, MATN4

Gene set: PMC3175541__F7
NK2 homeobox 1 (NKX2-1)-Sam Pointed Domain Ets-like Factor (SPDEF)-associated gene network analyzed using Ingenuity Pathway Analysis (Pathway Figure Optical Character Recognition, )
Study: PMC3175541
Link: https://pfocr.wikipathways.org/figures/PMC3175541__F7.html
